# ginsenoside Rb2

Organism: Homo sapiens
Source: Harmonizome dataset CTD Gene-Chemical Interactions
Set type: chemical
Association: gene-chemical associations by manual literature curation
Measurement: association by literature curation

A ginsenoside found in Panax ginseng that is dammarane which is substituted by hydroxy groups at the 3beta, 12beta and 20 pro-S positions, in which the hydroxy groups at positions 3 and 20 have been converted to the corresponding beta-D-glucopyranosyl-(1->2)-beta-D-glucopyranoside and alpha-L-arabinopyranosyl-(1->6)-beta-D-glucopyranoside respectively, and in which a double bond has been introduced at the 24-25 position. (Chemical Entities of Biological Interest Ontology, CHEBI_77152)

Genes (1):
LPL

Link: http://ctdbase.org/detail.go?type=chem&acc=C048026
